Phenotype: metal resistance: decreased (iron(3+))
Species: Saccharomyces cerevisiae S288C
Database: Saccharomyces Genome Database phenotype annotations
Parent terms: is a metal resistance: decreased

Genes whose perturbation gives this phenotype (55):
- DID2 (Did2p): null, classical genetics, low sensitivity to FeCl3 PMID:18394190
- SWI4 (SBF complex DNA-binding subunit SWI4): null, classical genetics, low sensitivity to FeCl3 PMID:18394190
- VPS45 (Vps45p): null, classical genetics, low sensitivity to FeCl3 PMID:18394190
- RPS27B (40S ribosomal protein eS27 RPS27B): null, classical genetics, medium sensitivity to FeCl3 PMID:18394190
- PEP3 (tethering complex subunit PEP3): null, classical genetics, low sensitivity to FeCl3 PMID:18394190
- PHO86 (Pho86p): null, classical genetics, medium sensitivity to FeCl3 PMID:18394190
- VPS41 (Vps41p): null, classical genetics, low sensitivity to FeCl3 PMID:18394190
- VMA2 (H(+)-transporting V1 sector ATPase subunit B): null, classical genetics, low sensitivity to FeCl3 PMID:18394190
- VPH2 (Vph2p): null, classical genetics, medium sensitivity to FeCl3 PMID:18394190
- BCK1 (mitogen-activated protein kinase kinase kinase BCK1): null, classical genetics, medium sensitivity to FeCl3 PMID:18394190
- RAV1 (Rav1p): null, classical genetics, medium sensitivity to FeCl3 PMID:18394190
- TLG2 (t-SNARE syntaxin TLG2): null, classical genetics, low sensitivity to FeCl3 PMID:18394190
- CDC10 (septin CDC10): null, classical genetics, low sensitivity to FeCl3 PMID:18394190
- ERG24 (delta(14)-sterol reductase): null, classical genetics, medium sensitivity to FeCl3 PMID:18394190
- VPS8 (CORVET complex membrane-binding subunit VPS8): null, classical genetics, low sensitivity to FeCl3 PMID:18394190
- SEC22 (SNAP receptor SEC22): null, classical genetics, low sensitivity to FeCl3 PMID:18394190
- FAB1 (1-phosphatidylinositol-3-phosphate 5-kinase): null, classical genetics, medium sensitivity to FeCl3 PMID:18394190
- SWI3 (Swi3p): null, classical genetics, low sensitivity to FeCl3 PMID:18394190
- VMA21 (Vma21p): null, classical genetics, medium sensitivity to FeCl3 PMID:18394190
- VMA1 (H(+)-transporting V1 sector ATPase subunit A): null, classical genetics, medium sensitivity to FeCl3 PMID:18394190
- VMA10 (H(+)-transporting V1 sector ATPase subunit G): null, classical genetics, low sensitivity to FeCl3 PMID:18394190
- VMA11 (H(+)-transporting V0 sector ATPase subunit c'): null, classical genetics, medium sensitivity to FeCl3 PMID:18394190
- VMA16 (H(+)-transporting V0 sector ATPase subunit c''): null, classical genetics, medium sensitivity to FeCl3 PMID:18394190
- CSG2 (mannosylinositol phosphorylceramide synthase regulatory subunit): null, classical genetics, low sensitivity to FeCl3 PMID:18394190
- PEP7 (phosphatidylinositol-3-phosphate binding protein): null, classical genetics, low sensitivity to FeCl3 PMID:18394190
- ARO2 (bifunctional chorismate synthase/riboflavin reductase): null, classical genetics, medium sensitivity to FeCl3 PMID:18394190
- VPS54 (Vps54p): null, classical genetics, low sensitivity to FeCl3 PMID:18394190
- HOM6 (homoserine dehydrogenase): null, classical genetics, low sensitivity to FeCl3 PMID:18394190
- VMA8 (H(+)-transporting V1 sector ATPase subunit D): null, classical genetics, low sensitivity to FeCl3 PMID:18394190
- VAM6 (Vam6p): null, classical genetics, medium sensitivity to FeCl3 PMID:18394190
- TNA1 (Tna1p): null, classical genetics, low sensitivity to FeCl3 PMID:18394190
- CTK1 (cyclin-dependent serine/threonine protein kinase CTK1): null, classical genetics, low sensitivity to FeCl3 PMID:18394190
- CSF1 (Csf1p): null, classical genetics, low sensitivity to FeCl3 PMID:18394190
- ARE1 (sterol acyltransferase): null, classical genetics, low sensitivity to FeCl3 PMID:18394190
- PKR1 (Pkr1p): null, classical genetics, low sensitivity to FeCl3 PMID:18394190
- VMA4 (H(+)-transporting V1 sector ATPase subunit E): null, classical genetics, medium sensitivity to FeCl3 PMID:18394190
- APL6 (AP-3 complex subunit beta): null, classical genetics, low sensitivity to FeCl3 PMID:18394190
- ERG2 (C-8 sterol isomerase ERG2): null, classical genetics, low sensitivity to FeCl3 PMID:18394190
- APL5 (Apl5p): null, classical genetics, low sensitivity to FeCl3 PMID:18394190
- PEP5 (tethering complex subunit PEP5): null, classical genetics, medium sensitivity to FeCl3 PMID:18394190
- LOA1 (lysophosphatidic acid acyltransferase LOA1): null, classical genetics, low sensitivity to FeCl3 PMID:18394190
- VAM7 (Vam7p): null, classical genetics, low sensitivity to FeCl3 PMID:18394190
- VMA7 (H(+)-transporting V1 sector ATPase subunit F): null, classical genetics, low sensitivity to FeCl3 PMID:18394190
- SLT2 (mitogen-activated serine/threonine-protein kinase SLT2): null, classical genetics, low sensitivity to FeCl3 PMID:18394190
- VPH1 (H(+)-transporting V0 sector ATPase subunit a): null, classical genetics, low sensitivity to FeCl3 PMID:18394190
- MTC6 (Mtc6p): null, classical genetics, low sensitivity to FeCl3 PMID:18394190
- VMA5 (H(+)-transporting V1 sector ATPase subunit C): null, classical genetics, medium sensitivity to FeCl3 PMID:18394190
- RPS21B (40S ribosomal protein eS21 RPS21B): null, classical genetics, low sensitivity to FeCl3 PMID:18394190
- SAC1 (phosphatidylinositol-3-phosphatase SAC1): null, classical genetics, low sensitivity to FeCl3 PMID:18394190
- XRN1 (chromatin-binding exonuclease XRN1): null, classical genetics, low sensitivity to FeCl3 PMID:18394190
- VMA22 (Vma22p): null, classical genetics, medium sensitivity to FeCl3 PMID:18394190
- POP2 (CCR4-NOT core DEDD family RNase subunit POP2): null, classical genetics, low sensitivity to FeCl3 PMID:18394190
- PTC1 (type 2C protein phosphatase PTC1): null, classical genetics, low sensitivity to FeCl3 PMID:18394190
- VMA3 (H(+)-transporting V0 sector ATPase subunit c): null, classical genetics, low sensitivity to FeCl3 PMID:18394190
- PEP12 (SNAP receptor PEP12): null, classical genetics, low sensitivity to FeCl3 PMID:18394190
